# diclofenac

Organism: Homo sapiens
Source: DSigDB
Evidence: text mining of abstracts

Genes named with it (50):
- DECR1 (2,4-dienoyl-CoA reductase 1): PMID 23777257, 22386817, 24322786, 22337118, 20861156, 24246759
- TNF (tumor necrosis factor): PMID 22937980, 23812849, 22007590, 23322320, 22619518, 22619518
- ARSA (arylsulfatase A): PMID 22548206, 24660150, 21510568, 23657486, 21772682, 20865583
- PPIG (peptidylprolyl isomerase G): PMID 22564357, 21725985, 24322786, 20877134, 20642444, 22933344
- TRAPPC9 (trafficking protein particle complex subunit 9): PMID 24800362, 22078968, 23500020, 21644313, 22925856
- RHO (rhodopsin): PMID 21765371, 22828072, 24531653, 21726428, 19897019, 24171809
- HLP (hyperkeratosis lenticularis perstans): PMID 19960413, 20936048, 21863748, 22480862, 22688505, 21447389
- CYCS (cytochrome c, somatic): PMID 20681407, 22011910, 20625417, 24250426, 23274131, 20623380
- F9 (coagulation factor IX): PMID 22425273, 23215657, 23215657, 21611915, 23429763, 22754490
- TYRP1 (tyrosinase related protein 1): PMID 20528746, 20694294, 22402269, 21079976, 21079976, 23257325
- ALOX5 (arachidonate 5-lipoxygenase): PMID 24631898, 23344232, 23159605, 21542252, 23732080, 24516701
- PPARG (peroxisome proliferator activated receptor gamma): PMID 22231971, 24670357, 20856806, 19897019, 20470236, 20485182
- IL10 (interleukin 10): PMID 23429206, 22518342, 22752934, 23896940, 21420480, 22245539
- DLD (dihydrolipoamide dehydrogenase): PMID 22577544, 22176967, 21896698, 23874405, 24061870, 23137151
- IL6 (interleukin 6): PMID 23812849, 23812849, 23022518, 23022518, 22518342, 21630567
- DDR2 (discoidin domain receptor tyrosine kinase 2): PMID 22348304, 23241944, 24486756, 24630142, 20846137
- CDT1 (chromatin licensing and DNA replication factor 1): PMID 22688505, 22773077, 24520393, 24520393, 20861156, 23064032
- CASP3 (caspase 3): PMID 23872100, 24250426, 21739277, 21433042, 21955294, 23274131
- CYP2B6 (cytochrome P450 family 2 subfamily B member 6): PMID 23208430, 22892338, 24550229, 22776955, 23712309, 23552887
- IL4 (interleukin 4): PMID 24011150, 24011150, 21721018, 21721018, 20166853
- OPTN (optineurin): PMID 23742950, 23964444, 24104198, 24104198, 23973155
- GPX1 (glutathione peroxidase 1): PMID 21787580, 23474065, 21971971, 21771673, 24295715, 23344232
- CYP2C8 (cytochrome P450 family 2 subfamily C member 8): PMID 19347265, 22931594, 23241944, 23241944, 22007516, 22007516
- HK1 (hexokinase 1): PMID 20876743, 23457060, 20488163, 21966325, 22188869, 22135213
- CASP9 (caspase 9): PMID 24889192, 25014874, 23274131, 20623380, 20617408
- NR4A3 (nuclear receptor subfamily 4 group A member 3): PMID 24262760, 22192794, 19481967, 25046612, 21229742
- COX8C (cytochrome c oxidase subunit 8C): PMID 21301935, 19937640, 21584236, 22357113, 24964408, 22713947
- CYGB (cytoglobin): PMID 20031320, 19347265, 20127144, 22892338, 24550229, 19960413
- ACHE (acetylcholinesterase (Yt blood group)): PMID 24249982, 20359528, 24525329, 21539143, 24630142
- GYPE (glycophorin E (MNS blood group)): PMID 24296138, 24296138, 24764149, 24764149, 20926620, 20926620
- MPO (myeloperoxidase): PMID 20596897, 22570750, 21782922, 22915167, 19830512, 19945218
- SLC7A1 (solute carrier family 7 member 1): PMID 21787580, 21042470, 23474065, 24525329, 21971971, 21771673
- DSC2 (desmocollin 2): PMID 24530335, 23911913, 23041129, 24183439, 23061546, 21291969
- ATP8A2 (ATPase phospholipid transporting 8A2): PMID 22402656, 19948161, 25014874, 21635945, 22258319, 20086033
- VTRNA1-1 (vault RNA 1-1): PMID 22915527, 22387095, 23470198, 23932918, 24941671, 19888597
- PTGS1 (prostaglandin-endoperoxide synthase 1): PMID 22937980, 23528298, 21056807, 19841157, 19841157, 22328075
- BCL2 (BCL2 apoptosis regulator): PMID 23397597, 20681407, 24889192, 23872100, 23274131, 20623380
- ATP4A (ATPase H+/K+ transporting subunit alpha): PMID 24800362, 22260652, 20948372, 19817752, 21387168, 23179899
- KCNJ3 (potassium inwardly rectifying channel subfamily J member 3): PMID 22078968, 23313687, 24745898, 24980029, 20706021, 23500020
- MMP3 (matrix metallopeptidase 3): PMID 24126100, 22674405, 24011150, 24011150, 23135204, 23135204
- REXO1L1P (REXO1 like 1, pseudogene): PMID 23501605, 24525329, 20534639, 21073761, 21395288
- UGT2B7 (UDP glucuronosyltransferase family 2 member B7): PMID 24296138, 22265884, 22275465, 21673130, 20713656, 20145913
- ALB (albumin): PMID 22459453, 22989313, 22483968, 22837963, 21575315, 22054021
- LDHA (lactate dehydrogenase A): PMID 22171161, 19920767, 19948161, 21885190, 22674469, 23535188
- SLC25A20 (solute carrier family 25 member 20): PMID 20223260, 21534860, 23959723, 22447115, 21427588
- HBB (hemoglobin subunit beta): PMID 21811391, 20202235, 21557836, 21885190, 20216203, 22852870
- KSR1 (kinase suppressor of ras 1): PMID 20390289, 23647871, 23372206, 22807647, 21562834
- BBS9 (Bardet-Biedl syndrome 9): PMID 22964950, 24563021, 20801380, 21391492, 22425273, 20602981
- IRF6 (interferon regulatory factor 6): PMID 23143619, 23604681, 22721845, 21420480, 23732080, 19544392
- SPRR2A (small proline rich protein 2A): PMID 22192794, 23229304, 23543303, 23489333, 22240615
